Organism: Escherichia coli K-12
Source: Gene Ontology annotations
Aspect: biological process
Evidence codes: IBA biological aspect of ancestor; IDA direct assay; IEA electronic annotation; IMP mutant phenotype

Genes annotated directly (9):
- ribC: acts upstream of or within, IDA PMID:9022701 | involved in, IBA; IEA
- ribE (6,7-dimethyl-8-ribityllumazine synthase): acts upstream of or within, IDA PMID:8969176 | involved in, IEA; IBA
- yigB (5-amino-6-(5-phospho-D-ribitylamino)uracil phosphatase): acts upstream of or within, IDA PMID:24123841 | involved in, IBA; IEA
- ybjI (5-amino-6-(5-phospho-D-ribitylamino)uracil phosphatase): acts upstream of or within, IDA PMID:24123841 | involved in, IEA
- ribB (3,4-dihydroxy-2-butanone-4-phosphate synthase): acts upstream of or within, IMP PMID:26416753 | involved in, IEA; IBA
- ribF: involved in, IEA
- ybiA (N-glycosidase YbiA): acts upstream of or within, IMP PMID:25431972
- ribD (fused diaminohydroxyphosphoribosylaminopyrimidine deaminase/5-amino-6-(5-phosphoribosylamino)uracil reductase): acts upstream of or within, IDA PMID:18500821 | involved in, IEA
- ribA (GTP cyclohydrolase 2): involved in, IMP PMID:26416753; IEA; IBA

GO term: riboflavin biosynthetic process
The chemical reactions and pathways resulting in the formation of riboflavin (vitamin B2), the precursor for the coenzymes flavin mononucleotide (FMN) and flavin adenine dinucleotide (FAD).
Identifier: GO:0009231
Synonyms: riboflavin anabolism; riboflavin biosynthesis; riboflavin formation; riboflavin synthesis; vitamin B2 biosynthesis; vitamin B2 biosynthetic process
Parent terms: is a riboflavin metabolic process; is a water-soluble vitamin biosynthetic process; is a flavin-containing compound biosynthetic process
